Systemic Candidiasis
Homo sapiens, Harmonizome dataset DisGeNET Gene-Disease Associations

Link: https://www.disgenet.org/browser/0/1/0/C0153252
Set type: disease
Association: gene-disease associations curated from genetic association studies
Measurement: genetic association by data aggregation from genome-wide association and other genetic association studies

Genes (65):
APCS ATG16L1 ATP6V0D1 ATP6V0D2 ATP6V1F BUB1B CAP1 CARD9 CAT CBLB CCL3 CCL4 CCR1 CCR5 CD101 CD300LF CHEK1 CLEC6A CLEC7A CTSC CX3CR1 CXCL13 CXCR1 CYP51A1 DBF4
ELK3 ENO1 ERN1 FCGR1A FXYD4 HSP90AA1 IFIT2 IFNB1 IFNG IL13 IL15 IL17A IL1B IRGM IRS4 LGALS3 LRRCC1 MAP1LC3B MBL2 MTOR MTX1 MYRF NBEAL1 NOS3 NR5A2
P2RX5 PLB1 PSAP SERPINB6 SETD1A SH2D1A SOCS1 SOD1 THBS1 TLR2 TLR9 UBASH3A UBASH3B VMA12 ZC3H12A
